Set: NEK9 human kinase ARCHS4 coexpression
Species: Homo sapiens
Database: Enrichr library ARCHS4 Kinases Coexp
Set type: genes whose expression correlates most with the named gene across public RNA-seq samples
Resource: http://amp.pharm.mssm.edu/archs4

Genes (299):
GBF1, MYO18A, FLII, CNNM3, YBX3, TGFBR2, SYVN1, SVIL, FAM120A, SKI, SNRNP70, ZNF768, MXD4, RASGRP2, ZSWIM8, HTT, PRR12, PPP1R9B, NUP210, FHL1, TMEM94, CIC, GGA2, MDN1, POM121,
MINK1, RNF123, SF1, SPIN2A, SIN3B, IGF2R, PPTC7, BTBD1, TGOLN2, ETS1, LRP1, GTF3C1, WASH5P, PPP6R1, TYK2, TEP1, UBN1, BTBD2, STK11, PBX2, ANAPC2, ADCY7, SH2B1, PBXIP1, MLLT6,
DNM2, ZNF276, CTDNEP1, ZNF23, FAM78A, CC2D1B, IRF2BPL, MAN2B2, ZNF740, U2AF2, SYNPO, MAVS, MCM3AP, MPRIP, DENND4B, ZNF592, WDR26, DLST, TRIP12, FUS, CSNK1D, HOXB4, ANP32A, ACTN2, SRRM2,
ARHGEF1, CCAR2, INPPL1, SETD1B, GIGYF1, SNED1, LAMB2, MAN2A2, MLXIP, KMT2D, ZNF865, ZFYVE26, CMTR1, PTK2B, PACS1, CNOT1, PIK3CD, ZZEF1, ZC3H7B, KDM3B, SLC12A6, KANK2, GANAB, KLF13, PRRC2B,
GLYR1, AHSA2P, PRKACA, ARHGAP45, WDR6, ANXA6, TBC1D2B, BRD2, SEC16A, NPLOC4, ZNF664, INO80E, TRAPPC10, KIF13A, KDM2A, ERGIC1, BAZ2A, SYPL2, RXRB, AKT2, IPO5, ASXL1, SEPTIN9, CICP14, AC068522.4,
USP19, OGT, ADGRA2, UBR4, PKN1, BLTP2, SSH1, CARD11, TEX261, FYCO1, TBC1D9B, FHL3, TCAP, PTGER4, EXOC4, TMC8, UBTF, OBSCN, NBR1, SPN, ATXN7, STIM1, MED12, ATP2B4, HIF1AN,
GOLGA8B, PABPC4, MARF1, LDB3, ADD1, SNX1, VPS13D, STK38, NEURL4, LDB1, RCSD1, LIMD1, CPSF7, KIF1C, TMEM129, NFE2L1, SUPT6H, ARHGAP30, NCKAP1L, SRCAP, FBRS, ATP8B2, UPF1, WDR81, EEF2,
PAN2, CSK, GCN1, SMYD1, HNRNPUL2-BSCL2, CALCOCO1, NOP53, TMEM63A, MAML1, HNRNPL, KDM5C, NUMA1, MYH9, FLI1, JADE2, AC067940.1, STAT6, AC138517.4, TLE5, SH3PXD2A, DDX17, RAPGEF1, GNAI2, TUBGCP6, RBL2,
TLN1, LRCH4, HUWE1, EML3, EHBP1L1, CTDSP1, AGPAT3, CABIN1, CICP24, SYMPK, PABPN1, STAT5B, WDTC1, FAM53B, DDX39B, OR7A17, INTS3, CTR9, EHMT1, TPT1, HSPB6, COQ8A, RNF150, SZRD1, SF3A1,
DDX42, ENGASE, LTBP4, MAN2C1, ZNF316, RAB5B, H6PD, SLC38A10, TRRAP, RP5-1132H15.3, NOP9, HNRNPUL2, FOXO4, IKZF1, HDAC7, CCDC69, DGKD, CTDSP2, SBF1, POLG, ATP2A3, CIRBP, CHD3, SUN2, MKNK2,
LENG8, DENND11, DOCK10, PRRC2A, SYNE3, DMPK, SP1, MTA2, SYNGAP1, KHSRP, ISY1-RAB43, RP11-958N24.1, ATXN2L, DCAF8, TAF15, JMJD7-PLA2G4B, TPCN1, KHNYN, JPH2, GRK2, NLRC5, SLC7A6, ACIN1, TIPE1, PRPF8,
PKD1P1, TMEM259, TAOK2, HGSNAT, ACADVL, FOXN3, ASB2, PCNX1, SMG1, ATP2A2, ARAP1, WDR82, MEF2D, MYL2, HNRNPUL1, ESYT2, ABCC1, PHF12, WNK1, KMT2B, SEMA4D, NSUN5P1, OGDH, DOCK8
